clathrin-coated vesicle membrane
Homo sapiens, Harmonizome dataset COMPARTMENTS Curated Protein Localization Evidence Scores

The lipid bilayer surrounding a clathrin-coated vesicle. (Gene Ontology, GO_0030665)

Set type: cellular component
Association: protein-cellular component associations by integrating evidence from manual literature curation
Measurement: association by literature curation

Genes (92):
- AFTPH (aftiphilin)
- AP2A1 (adaptor related protein complex 2 subunit alpha 1)
- DAB2 (DAB adaptor protein 2)
- NCALD (neurocalcin delta)
- DTNBP1 (dystrobrevin binding protein 1)
- SYN3 (synapsin III)
- AP1M1 (adaptor related protein complex 1 subunit mu 1)
- AP1M2 (adaptor related protein complex 1 subunit mu 2)
- TYRP1 (tyrosinase related protein 1)
- HIP1 (huntingtin interacting protein 1)
- GABRA2 (gamma-aminobutyric acid type A receptor subunit alpha2)
- VAMP2 (vesicle associated membrane protein 2)
- AP2S1 (adaptor related protein complex 2 subunit sigma 1)
- RASSF9 (Ras association domain family member 9)
- CEMIP (cell migration inducing hyaluronidase 1)
- SYT4 (synaptotagmin 4)
- AP1G2 (adaptor related protein complex 1 subunit gamma 2)
- MYO6 (myosin VI)
- SLC17A5 (solute carrier family 17 member 5)
- AMPH (amphiphysin)
- SYT1 (synaptotagmin 1)
- AP2M1 (adaptor related protein complex 2 subunit mu 1)
- HIP1R (huntingtin interacting protein 1 related)
- SYP (synaptophysin)
- AP1S1 (adaptor related protein complex 1 subunit sigma 1)
- AP1B1 (adaptor related protein complex 1 subunit beta 1)
- CD74 (CD74 molecule)
- HLA-DPA1 (major histocompatibility complex, class II, DP alpha 1)
- NECAP2 (NECAP endocytosis associated 2)
- HLA-DRB5 (major histocompatibility complex, class II, DR beta 5)
- HLA-DRB4 (major histocompatibility complex, class II, DR beta 4)
- FCGR1BP (Fc gamma receptor Ib, pseudogene)
- OTOF (otoferlin)
- HLA-DRB1 (major histocompatibility complex, class II, DR beta 1)
- HLA-DRB3 (major histocompatibility complex, class II, DR beta 3)
- SEMA4C (semaphorin 4C)
- HSPA8 (heat shock protein family A (Hsp70) member 8)
- CLTC (clathrin heavy chain)
- DNAJC5 (DnaJ heat shock protein family (Hsp40) member C5)
- FCGR1A (Fc gamma receptor Ia)
- CD207 (CD207 molecule)
- HLA-DRA (major histocompatibility complex, class II, DR alpha)
- CLTA (clathrin light chain A)
- RAB3A (RAB3A, member RAS oncogene family)
- HLA-DPB1 (major histocompatibility complex, class II, DP beta 1)
- ICA1 (islet cell autoantigen 1)
- GAD2 (glutamate decarboxylase 2)
- HLA-DQB2 (major histocompatibility complex, class II, DQ beta 2)
- AP2A2 (adaptor related protein complex 2 subunit alpha 2)
- HLA-DQA2 (major histocompatibility complex, class II, DQ alpha 2)
- SLC32A1 (solute carrier family 32 member 1)
- AP2B1 (adaptor related protein complex 2 subunit beta 1)
- HLA-DQA1 (major histocompatibility complex, class II, DQ alpha 1)
- SLC17A8 (solute carrier family 17 member 8)
- HLA-DQB1 (major histocompatibility complex, class II, DQ beta 1)
- SLC17A7 (solute carrier family 17 member 7)
- SLC17A6 (solute carrier family 17 member 6)
- HLA-DQB3 (major histocompatibility complex, class II, DQ beta 3)
- SLC18A1 (solute carrier family 18 member A1)
- SLC18A2 (solute carrier family 18 member A2)
- SLC18A3 (solute carrier family 18 member A3)
- TMEM163 (transmembrane protein 163)
- LDLR (low density lipoprotein receptor)
- APOB (apolipoprotein B)
- SYNRG (synergin gamma)
- WNT5A (Wnt family member 5A)
- SGIP1 (SH3GL interacting endocytic adaptor 1)
- SH3GL2 (SH3 domain containing GRB2 like 2, endophilin A1)
- FZD4 (frizzled class receptor 4)
- GAD1 (glutamate decarboxylase 1)
- FZD2 (frizzled class receptor 2)
- FZD5 (frizzled class receptor 5)
- ROR2 (ROR family WNT receptor 2)
- SYNPR (synaptoporin)
- SYPL1 (synaptophysin like 1)
- AP1G1 (adaptor related protein complex 1 subunit gamma 1)
- SYPL2 (synaptophysin like 2)
- STX1A (syntaxin 1A)
- SCAMP1 (secretory carrier membrane protein 1)
- EPS15 (epidermal growth factor receptor pathway substrate 15)
- SLC30A3 (solute carrier family 30 member 3)
- EPN2 (epsin 2)
- SV2A (synaptic vesicle glycoprotein 2A)
- VAMP3 (vesicle associated membrane protein 3)
- DRD2 (dopamine receptor D2)
- DENND1A (DENN domain containing 1A)
- CLTCL1 (clathrin heavy chain like 1)
- CLTB (clathrin light chain B)
- SYNGR1 (synaptogyrin 1)
- CACFD1 (calcium channel flower domain containing 1)
- NECAP1 (NECAP endocytosis associated 1)
- PI4K2A (phosphatidylinositol 4-kinase type 2 alpha)
